Disease: fibrolamellar carcinoma
Species: Homo sapiens
Database: Rat Genome Database disease ontology annotations
Description: A hepatocellular carcinoma characterized microscopically by laminated fibrous layers interspersed between the tumour cells. The polygonal, deeply eosinophilic tumor cells arise in non-cirrhotic livers.
Identifier: DOID:5015
Synonyms: fibrolamellar hepatocellular carcinoma; fibrolamellar variant of hepatocellular carcinoma; hepatocellular carcinoma (fibrolamellar variant); oncocytic hepatocellular tumor
Parent terms: is a hepatocellular carcinoma
Child terms with annotated genes: mixed fibrolamellar hepatocellular carcinoma (1)
Evidence codes: IDA direct assay; IEP expression pattern; IGI genetic interaction

Genes annotated directly (4):
- CTNNB1 (catenin beta 1): IDA PMID:19101982
- PRKACA (protein kinase cAMP-activated catalytic subunit alpha): IGI PMID:27027723
- CA12 (carbonic anhydrase 12): IEP PMID:28304380
- FGFR1 (fibroblast growth factor receptor 1): IEP PMID:24925055
